PPARA (Homo sapiens): relations recorded in MSigDB transcription factor motif sets

PPARA controls expression of A1CF; ABL1; ACADVL [PMID 16197558]; ACOT7 [PMID 19710929]; ACOT8; ADAMTS19; ADAP2 [PMID 19710929]; ADD3; AGPS [PMID 19710929]; AHCYL2; AKTIP; ALPI; ANKS1B; AOC2; AP1B1; AQP7; ARF6; ARFGEF2; ARHGAP21 [PMID 19710929]; ARHGAP26; ARHGEF7; ARID4A; ARL6IP1; ARRDC1-AS1; ASB7.
PPARA controls expression of ASXL1; ATAT1; ATN1; ATOSB; ATP2B1; ATP5MC2; BABAM2; BAHD1; BCKDHB; BHLHE41; BICC1 [PMID 19710929]; BIN2; BIN3 [PMID 19710929]; BLTP3A; BOK; BRME1; C14orf132; C1orf116; CACNA1S; CACNB1; CALCOCO1; CBX6; CCDC14; CD36 [PMID 16380219, 17458857]; CDH17.
PPARA controls expression of CDIN1; CDK16; CDK5R2; CDX1 [PMID 19710929]; CDX2; CELF1; CELF3; CFAP69; CHCHD4; CHD2; CHST8; CKMT1A; CKMT1B; CLCN5; CLDN15; CLRN3; CLUH; CNOT9; COL15A1; COL16A1 [PMID 19710929]; CORO6; CRABP2; CREB3L2; CREB3L3 [PMID 19710929]; CRYBG2.
PPARA controls expression of CSF2; CSNK2A1; CSRNP3; CSRP3 [PMID 19710929]; CTDSP1; CUTA; CXCL14; CYC1; CYP2W1; DCTN1; DCTN2; DDX17; DHH; DLG2; DLG4; DNAJA2 [PMID 19710929]; DNAJC27; DNAJC7 [PMID 19710929]; DNMT3A; EEF1B2; EFEMP1; EFNB3; EIF4G1; EMG1; EML3.
PPARA controls expression of ENO3; EPHB1; EPN1; ERBB2; ERF; ESRRA; ESRRG [PMID 19710929]; ETFB; F12; FABP1 [PMID 15130092, 16197558, 19710929]; FBP2; FBXW4; FGF6; FGF9; FMNL1; FNDC9; FSCN3; GABARAPL2; GAPDH; GBF1; GBX2; GCH1; GDPD2; GGN; GIGYF1.
PPARA controls expression of GLTP; GOLGA4; GPD1; GPR52; GRM3; GRPEL1 [PMID 19710929]; HDAC4; HEXIM1; HHEX; HIBADH; HMGCS2 [PMID 16197558, 19710929]; HMGN2; HNF1A; HNRNPH3; HOPX; HOXA3; HOXA5; HOXA9; HOXB3; HOXB6; HOXD3; HR; HRH3; HSD17B8; HTN1.
PPARA controls expression of IFFO1; IGF2BP1; IL10; IL4; ILRUN; INCA1; INHBC; INSR; KCNB1; KCNE5; KIF1C; KIF6; KLF5; KLK6; KPNB1 [PMID 19710929]; KRTAP6-3; KTN1; LAMA5 [PMID 19710929]; LAMP2; LCOR; LEFTY2; LINS1; LMO1; LOXL4; LPL [PMID 24752549].
PPARA controls expression of LRFN4; LRFN5; LRP1; LYSMD1; MAFB [PMID 19710929]; MAN2B1; MAP2K3; MAP3K11; MARCHF10; MARCKSL1 [PMID 19710929]; MARK2 [PMID 19710929]; MASP2; MED8; MIA2; MICAL2 [PMID 19710929]; MIR22HG; MLLT6; MLST8; MMD; MNT; MOV10; MREG; MRPL1; MRPL11; MSI1.
PPARA controls expression of MSRB1; MTTP; MYH10 [PMID 19710929]; NCDN; NDUFS1; NEDD9; NET1; NEUROD2; NEUROG1; NEUROG2; NFE2L2; NHERF4; NKIRAS2; NKX2-1; NLGN3; NPSR1-AS1; NR1D1; NR1H3 [PMID 12595494]; NR2C1; NR2F1; NR2F2; NR2F6; NRAP; NRG2; NRGN.
PPARA controls expression of NUDT22; NUFIP2; NXPH3; OBSCN; OSM; OTUD7B; OTX1; OVOL1; PAK1; PAK1IP1 [PMID 19710929]; PAK4; PAN2 [PMID 19710929]; PAPLN; PATZ1; PAX6; PAX7 [PMID 19710929]; PCBP4 [PMID 19710929]; PCDH7; PDGFB; PDZK1 [PMID 16197558]; PEX16; PFN1 [PMID 19710929]; PGF [PMID 19710929]; PHB2; PHF12.
PPARA controls expression of PHKG2 [PMID 19710929]; PHYHIP; PKP3; PLAGL2; PLEC; PLIN1; PLPPR1 [PMID 19710929]; PMEL; PNPLA2; POFUT1 [PMID 19710929]; POGZ; POU5F1; PPARGC1A; PPM1N; PPP1R9B; PPTC7 [PMID 19710929]; PRDM1; PRDM13; PRDM16; PRKAG1; PRODH2 [PMID 19710929]; PRR7; PRRX2; PRX; PSCA.
PPARA controls expression of PTCHD1; PTH1R; PTPRG; PURA; RAD23B [PMID 19710929]; RASAL1; RBBP6; RBKS; RBMS1; RBP2; RCE1; RCL1; REST; RFX1; RGS8; RIN1; RNF128; ROCK2; ROGDI; ROM1; ROR1; RPL19; RPL27; RPRD1B; RRBP1.
PPARA controls expression of RTKN; RTN2; RTN4; RTP3; SASS6 [PMID 19710929]; SATB1; SCAMP3; SCNM1; SEC24C; SELENOI [PMID 19710929]; SEMA3A; SERPINF2; SHFL; SLC23A3; SLC25A1; SLC25A13; SLC25A5; SLC34A3; SLC39A5; SLC7A9; SLITRK5; SLTM; SMARCA5; SMG5; SMTN.
PPARA controls expression of SMYD5; SNRPF; SPEF1; SPRY4; SRC; SRSF4; SRSF6; SS18; SSH2; STAT5A; STIL; STIP1 [PMID 19710929]; STOML2; SUPT16H; SYNPO2L; TAF2; TAOK1; TAOK2; TBX6 [PMID 19710929]; TEF [PMID 19710929]; TGIF1 [PMID 19710929]; THPO; TMEFF1 [PMID 19710929]; TMEM120A [PMID 19710929]; TMEM125.
PPARA controls expression of TMEM43; TMEM79; TNS1; TNXB; TOM1L2; TOMM70; TP53; TPCN1; TPM2; TRIB1; TRMT13; TRPC5; TRPT1; TRPV6; TSNAXIP1; TTC9C; TTI1; TTYH1; UBE2K; UBE2R2; UCN2; UQCR10; USP12; USP37; VEGFA.
PPARA controls expression of VIS1; VWA7; WBP2NL; WDR20; WDR81; WNT4; WRAP53; YARS1; YPEL3; ZBTB12; ZBTB17 [PMID 19710929]; ZBTB40; ZFHX3; ZIC4; ZNF385A; ZNF41; ZNF485; ZNF547; ZNF597; ZSWIM3.
PPARA has its expression controlled by AR; ESR1; HNF4A; MEF2A; MYOD1; SP1; TCF3.